# Inh L1-3 VIP CHRNA2, allen brain

Organism: Homo sapiens
Source: Human Reference Atlas ASCT+B tables
Organ: allen brain
References: Bakken, Trygve E et al. 2021. “Comparative Cellular Analysis of Motor Cortex in Human, Marmoset and Mouse.” Nature 598 (7879): 111–19. https://doi.org/10.1038/s41586-021-03465-8.; https://doi.org/10.1038/s41586-021-03465-8

Gene markers (3):
- EYA4 (EYA transcriptional coactivator and phosphatase 4)
- LOC105373642
- PPP1R1C (protein phosphatase 1 regulatory inhibitor subunit 1C)

Located in: Primary motor cortex
